NTMT1
Homo sapiens, Harmonizome dataset Pathway Commons Protein-Protein Interactions

N-terminal Xaa-Pro-Lys N-methyltransferase 1. The METTL11A gene encodes an N-terminal methyltransferase for the RAN (MIM 601179) guanine nucleotide exchange factor regulator of chromosome condensation 1 (RCC1; MIM 179710). METTL11A enzyme alpha-N-methylates other protein targets such as SET (MIM 600960) and RB (MIM 180200).[supplied by OMIM, Nov 2010] (NCBI Entrez Gene Database, 28989)

Link: http://www.ncbi.nlm.nih.gov/gene/28989
Set type: interacting protein
Association: protein-protein associations from low-throughput or high-throughput protein-protein interaction data
Measurement: association by data aggregation

Genes (15):
- PLCG1 (phospholipase C gamma 1)
- RB1 (RB transcriptional corepressor 1)
- SET (SET nuclear proto-oncogene)
- IKBKG (inhibitor of nuclear factor kappa B kinase regulatory subunit gamma)
- METTL13 (methyltransferase 13, eEF1A N-terminus and K55)
- HNRNPD (heterogeneous nuclear ribonucleoprotein D)
- IKBKE (inhibitor of nuclear factor kappa B kinase subunit epsilon)
- CRYZL1 (crystallin zeta like 1)
- APP (amyloid beta precursor protein)
- MAPK1 (mitogen-activated protein kinase 1)
- MAPK3 (mitogen-activated protein kinase 3)
- RCC1 (regulator of chromosome condensation 1)
- DENND5B (DENN domain containing 5B)
- UBC (ubiquitin C)
- DIS3 (DIS3 exosome endoribonuclease and 3'-5' exoribonuclease)
